Regulator: PLAGL1 (PLAG1 like zinc finger 1)
Species: Homo sapiens
Database: RegNetwork

Targets (5):
- ABCC6 (ATP binding cassette subfamily C member 6)
- PLAGL1 (PLAG1 like zinc finger 1)
- SDHB (succinate dehydrogenase complex iron sulfur subunit B)
- SMAD3 (SMAD family member 3)
- TP53 (tumor protein p53)
